positive regulation of stem cell population maintenance
Arabidopsis thaliana, Gene Ontology annotations

Any process that activates or increases the frequency, rate or extent of stem cell population maintenance.

Identifier: GO:1902459
Synonyms: up regulation of stem cell maintenance; up-regulation of stem cell maintenance; upregulation of stem cell maintenance
Parent terms: is a positive regulation of developmental process; is a positive regulation of multicellular organismal process; is a regulation of stem cell population maintenance
Regulates: positively regulates stem cell population maintenance
Aspect: biological process
Evidence codes: IGI genetic interaction; IMP mutant phenotype

Genes annotated directly (2):
- HD1 (histone deacetylase 1): acts upstream of or within, IGI with WOX5 PMID:26028217
- WOX5 (WUSCHEL related homeobox 5): acts upstream of or within, IMP PMID:26028217
